Organism: Homo sapiens
Source: Enrichr library BioPlex 2017
Set type: proteins that physically interact with the named protein or belong to its complex
Resource: http://bioplex.hms.harvard.edu/

Genes (14):
- LGALS3BP (galectin 3 binding protein)
- TXNDC12 (thioredoxin domain containing 12)
- OPRM1 (opioid receptor mu 1)
- CD79B (CD79b molecule)
- TUBGCP5 (tubulin gamma complex component 5)
- MZT2B (mitotic spindle organizing protein 2B)
- FBXW11 (F-box and WD repeat domain containing 11)
- ANXA13 (annexin A13)
- TUBG2 (tubulin gamma 2)
- APLNR (apelin receptor)
- SIGLECL1 (SIGLEC family like 1)
- SIGLEC12 (sialic acid binding Ig like lectin 12)
- MZT1 (mitotic spindle organizing protein 1)
- GYPB (glycophorin B (MNS blood group))

Gene set: TUBGCP3
